Organism: Aspergillus nidulans FGSC A4
Source: Gene Ontology annotations
Aspect: molecular function
Evidence codes: IEA electronic annotation

Genes annotated directly (1):
- ANIA_02998 (C-1-tetrahydrofolate synthase): enables, IEA

GO term: formate-tetrahydrofolate ligase activity
Catalysis of the reaction: ATP + formate + tetrahydrofolate = ADP + phosphate + 10-formyltetrahydrofolate.
Identifier: GO:0004329
Synonyms: 10-formyl-THF synthetase activity
Parent terms: is a ligase activity, forming carbon-nitrogen bonds
